Organism: Homo sapiens
Source: DrugCentral

Targets (4):
- ADRA2A (adrenoceptor alpha 2A): pKi 6.82; gpcr
- ADRA2C (adrenoceptor alpha 2C): pKi 5.7; gpcr
- HTR1A (5-hydroxytryptamine receptor 1A): pKi 6.397; gpcr
- NISCH (nischarin): agonist; mechanism of action; pKi 8.38; membrane receptor

Compound: moxonidine
